Gene list: Type 1 diabetes with ophthalmic manifestations
Species: Homo sapiens
Database: Enrichr library PheWeb 2019
Set type: genes mapped to variants associated with a trait
Resource: http://pheweb.sph.umich.edu/

Genes (38):
- AC016251.1
- ARMC1 (armadillo repeat containing 1)
- BTNL2 (butyrophilin like 2)
- CDH6 (cadherin 6)
- CIBAR1 (CBY1 interacting BAR domain containing 1)
- DEFA4 (defensin alpha 4)
- DEFA6 (defensin alpha 6)
- DYNLT2 (dynein light chain Tctex-type 2)
- ENSG00000250264
- ERMARD (ER membrane associated RNA degradation)
- FOXD3 (forkhead box D3)
- GALNT14 (polypeptide N-acetylgalactosaminyltransferase 14)
- GCNT2 (glucosaminyl (N-acetyl) transferase 2 (I blood group))
- GCNT3 (glucosaminyl (N-acetyl) transferase 3, mucin type)
- HLA-B (major histocompatibility complex, class I, B)
- HLA-DQA1 (major histocompatibility complex, class II, DQ alpha 1)
- HLA-DQA2 (major histocompatibility complex, class II, DQ alpha 2)
- HLA-DQB1 (major histocompatibility complex, class II, DQ beta 1)
- HLA-DRA (major histocompatibility complex, class II, DR alpha)
- HLA-DRB1 (major histocompatibility complex, class II, DR beta 1)
- HLA-DRB5 (major histocompatibility complex, class II, DR beta 5)
- INSR (insulin receptor)
- LINGO2 (leucine rich repeat and Ig domain containing 2)
- MICA (MHC class I polypeptide-related sequence A)
- NBPF8 (NBPF member 8)
- NEUROD6 (neuronal differentiation 6)
- NFE2L3 (NFE2 like bZIP transcription factor 3)
- OR4C15 (olfactory receptor family 4 subfamily C member 15)
- PHEX (phosphate regulating endopeptidase X-linked)
- RP11-723G8.2
- SLC38A4 (solute carrier family 38 member 4)
- SLX9 (SLX9 ribosome biogenesis factor)
- SMARCA1 (SNF2 related chromatin remodeling ATPase 1)
- SORCS3 (sortilin related VPS10 domain containing receptor 3)
- TAP2 (transporter 2, ATP binding cassette subfamily B member)
- TJP2 (tight junction protein 2)
- TNXB (tenascin XB)
- TSBP1 (testis expressed basic protein 1)
